Phenotype: decreased lymphocyte cell number
Species: Mus musculus
Database: Mouse Genome Informatics, Mammalian Phenotype annotations of single-gene genotypes
Description: fewer than normal number of the cells involved in adaptive immune reactions of the body in most inflammatory and autoimmune diseases, including B cells, T cells and natural killer cells
Identifier: MP:0005016
Synonyms: decreased lymphocyte count; reduced lymphocyte cell number; reduced lymphocyte count
Parent terms: is a decreased leukocyte cell number; is a abnormal lymphocyte cell number
Child terms with annotated genes: absent lymphocyte (2); decreased B cell number (400); decreased T cell number (569); decreased NK cell number (120); decreased large unstained cell number (15)
Further genes annotated only to more specific terms: 673

Genes whose perturbation gives this phenotype (315):
- Abcc2: Abcc2<tm2b(KOMP)Wtsi>/Abcc2<tm2b(KOMP)Wtsi>
- Abcc5: Abcc5<em1(IMPC)H>/Abcc5<em1(IMPC)H>
- Abcc9: Abcc9<em1(IMPC)H>/Abcc9<+>
- Abl1: Abl1<tm1Mlg>/Abl1<tm1Mlg> PMID:2065352
- Acoxl: Acoxl<em1(IMPC)Mbp>/Acoxl<em1(IMPC)Mbp>
- Acta2: Acta2<em1(IMPC)H>/Acta2<em1(IMPC)H>
- Adgrf5: Adgrf5<tm1b(KOMP)Wtsi>/Adgrf5<tm1b(KOMP)Wtsi>
- Adipor1: Adipor1<tm1b(EUCOMM)Hmgu>/Adipor1<tm1b(EUCOMM)Hmgu>
- Adipor2 (adiponectin receptor 2): Adipor2<tm1b(EUCOMM)Hmgu>/Adipor2<tm1b(EUCOMM)Hmgu>
- Adora2a: Adora2a<em1(IMPC)H>/Adora2a<em1(IMPC)H>
- Afdn: Afdn<em1(IMPC)Mbp>/Afdn<+>
- Ajuba: Ajuba<em1(IMPC)H>/Ajuba<em1(IMPC)H>
- Amelx: Amelx<em1(IMPC)Ccpcz>/Amelx<+>
- Apex2: Apex2<em1(IMPC)H>/Apex2<em1(IMPC)H>
- Arhgap15: Arhgap15<tm1Ehi>/Arhgap15<tm1Ehi> PMID:21551229
- Arhgef6: Arhgef6<tm1Kdf>/Arhgef6<tm1Kdf> PMID:18378701; Arhgef6<tm2e.1(EUCOMM)Wtsi>/Arhgef6<tm2e.1(EUCOMM)Wtsi>
- Arid4a: Arid4a<tm1Alb>/Arid4a<tm1Alb> PMID:18728284
- Asah1: Asah1<tm1.2Geno>/Asah1<tm1.2Geno> PMID:29908121
- Asb7: Asb7<em1(IMPC)Ccpcz>/Asb7<em1(IMPC)Ccpcz>
- Asl: Asl<tm1Brle>/Asl<tm1Brle> PMID:22081021
- Asxl1: Asxl1<tm1.1Mjxu>/Asxl1<tm1.1Mjxu> PMID:24255920
- Atg16l2: Atg16l2<m1Anu>/Atg16l2<m1Anu>
- Atm: Atm<tm1Fwa>/Atm<tm1Fwa> PMID:10716718
- Atn1: Atn1<tm1b(EUCOMM)Wtsi>/Atn1<tm1b(EUCOMM)Wtsi>
- Atp11c: Atp11c<ambr>/Y PMID:21423173
- Atp6v0d1: Atp6v0d1<tm1b(EUCOMM)Hmgu>/Atp6v0d1<+>
- B3galt2: B3galt2<tm1.1(KOMP)Vlcg>/B3galt2<+>
- Bag3: Bag3<tm1.1Jhl>/Bag3<tm1.1Jhl> PMID:18840758
- Bahd1: Bahd1<tm2b(KOMP)Wtsi>/Bahd1<+>
- Bckdha (branched chain ketoacid dehydrogenase E1, alpha polypeptide): Bckdha<em1(IMPC)Tcp>/Bckdha<+>
- Bcl11a: Bcl11a<tm1Ngc>/Bcl11a<+> PMID:24591644
- Bcl2: Bcl2<tm1Dlo>/Bcl2<tm1Dlo> PMID:8170972; Bcl2<tm1Sjk>/Bcl2<tm1Sjk> PMID:8402909
- Bcl2l11: Bcl2l11<tm1.1Ast>/Bcl2l11<tm1.1Ast> PMID:18454133
- Bean1 (brain expressed, associated with Nedd4, 1): Bean1<em1(IMPC)H>/Bean1<em1(IMPC)H>
- Birc2: Birc2<tm1Jda>/Birc2<tm1Jda> PMID:15798218
- Blnk: Blnk<em1(IMPC)H>/Blnk<em1(IMPC)H>
- Bmal1: Bmal1<tm1Bra>/Bmal1<tm1Bra> PMID:16847346; Bmal1<tm1Bra>/Bmal1<tm1Bra> PMID:16925591
- Btf3: Btf3<em1(IMPC)Tcp>/Btf3<+>
- Btg1: Btg1<em1(IMPC)Mbp>/Btg1<em1(IMPC)Mbp>
- C1ql3: C1ql3<em1(IMPC)H>/C1ql3<em1(IMPC)H>
- C1ql4: C1ql4<tm1Lex>/C1ql4<tm1Lex> PMID:35579659
- C2cd3 (C2 calcium-dependent domain containing 3): C2cd3<em1(IMPC)Tcp>/C2cd3<+>
- C3ar1: C3ar1<tm1Raw>/C3ar1<tm1Raw> PMID:12421977
- C9orf72: C9orf72<tm1Lagi>/C9orf72<tm1Lagi> PMID:27112497
- Cabp1: Cabp1<tm1b(EUCOMM)Wtsi>/Cabp1<tm1b(EUCOMM)Wtsi>
- Cacnb4: Cacnb4<lh>/Cacnb4<lh> PMID:5037658
- Capza1 (capping actin protein of muscle Z-line subunit alpha 1): Capza1<em1(IMPC)Tcp>/Capza1<em1(IMPC)Tcp>
- Carm1: Carm1<tm1b(EUCOMM)Hmgu>/Carm1<+>
- Casp8: Casp8<em1(IMPC)Ccpcz>/Casp8<+>
- Ccdc183: Ccdc183<em1(IMPC)Hmgu>/Ccdc183<em1(IMPC)Hmgu>
- Ccdc88b: Ccdc88b<em1(IMPC)Tcp>/Ccdc88b<em1(IMPC)Tcp>
- Ccl2: Ccl2<tm1Rol>/Ccl2<tm1Rol> PMID:17431224
- Ccnd3: Ccnd3<tm1Pisc>/Ccnd3<tm1Pisc> PMID:14706337
- Ccr2: Ccr2<em1(IMPC)H>/Ccr2<em1(IMPC)H>
- Ccr4: Ccr4<tm1Pwr>/Ccr4<tm1Pwr> PMID:10811868
- Ccr9: Ccr9<tm1Lov>/Ccr9<tm1Lov> PMID:11884450
- Cd19: Cd19<em2(IMPC)Ics>/Cd19<em2(IMPC)Ics>
- Cd74 (CD74 antigen (invariant polypeptide of major histocompatibility complex, class II antigen-associated)): Cd74<em1(IMPC)H>/Cd74<em1(IMPC)H>
- Chd2 (chromodomain helicase DNA binding protein 2): Chd2<Gt(RRBO46)Byg>/Chd2<+> PMID:19137022
- Chordc1 (cysteine and histidine rich domain containing 1): Chordc1<em1(IMPC)Mbp>/Chordc1<+>
- Chrna5: Chrna5<em1(IMPC)H>/Chrna5<em1(IMPC)H>
- Clcn1: Clcn1<em1(IMPC)Mbp>/Clcn1<em1(IMPC)Mbp>
- Clcnkb: Clcnkb<em1(IMPC)Mbp>/Clcnkb<em1(IMPC)Mbp>
- Cldn3: Cldn3<em1(IMPC)H>/Cldn3<em1(IMPC)H>
- Clec4e: Clec4e<tm1.1Cfg>/Clec4e<tm1.1Cfg> PMID:18490740
- Col1a2: Col1a2<tm1b(EUCOMM)Wtsi>/Col1a2<tm1b(EUCOMM)Wtsi>
- Col4a3: Col4a3<tm1b(EUCOMM)Wtsi>/Col4a3<tm1b(EUCOMM)Wtsi>
- Commd9: Commd9<tm1b(KOMP)Wtsi>/Commd9<+>
- Crebbp: Crebbp<tm1Dli>/Crebbp<+> PMID:22198154
- Csf1: Csf1<tm1.2Sabw>/Csf1<tm1.2Sabw> PMID:21958845
- Csf1r: Csf1r<tm1Ers>/Csf1r<tm1Ers> PMID:11756160
- Cstb: Cstb<tm1b(EUCOMM)Wtsi>/Cstb<tm1b(EUCOMM)Wtsi>
- Ctsd: Ctsd<tm1Cptr>/Ctsd<tm1Cptr> PMID:7641679
- Cyp19a1: Cyp19a1<tm1b(EUCOMM)Hmgu>/Cyp19a1<tm1b(EUCOMM)Hmgu>
- Cyp1a1: Cyp1a1<tm1.1Dwn>/Cyp1a1<tm1.1Dwn> PMID:19047483; Cyp1a1<tm4.1Dwn>/Cyp1a1<tm4.1Dwn> PMID:19047483
- Cyp27b1: Cyp27b1<tm1b(EUCOMM)Hmgu>/Cyp27b1<tm1b(EUCOMM)Hmgu>
- Cytip: Cytip<tm1Tes>/Cytip<tm1Tes> PMID:16809763
- Dcaf12: Dcaf12<em1(IMPC)Ccpcz>/Dcaf12<em1(IMPC)Ccpcz>
- Dclre1c (DNA cross-link repair 1C): Dclre1c<tm2Mcow>/Dclre1c<tm2Mcow> PMID:15699179
- Diaph1: Diaph1<tm1Asal>/Diaph1<tm1Asal> PMID:17699759
- Dkc1: Dkc1<tm1Ppp>/Y PMID:12522253
- Dlgap2 (DLG associated protein 2): Dlgap2<em1(IMPC)Mhzh>/Dlgap2<em1(IMPC)Mhzh>
- Dock2: Dock2<tm1Tsas>/Dock2<tm1Tsas> PMID:18157938
- Dok7: Dok7<tm1.1(KOMP)Vlcg>/Dok7<+>
- Dpp4: Dpp4<em1Rba>/Dpp4<em1Rba> PMID:31339932; Dpp4<tm1b(EUCOMM)Wtsi>/Dpp4<tm1b(EUCOMM)Wtsi>
- Dsg3: Dsg3<sqk>/Dsg3<sqk> PMID:25542773
- Dtnbp1: Dtnbp1<tm1b(EUCOMM)Hmgu>/Dtnbp1<tm1b(EUCOMM)Hmgu>
- Duox2: Duox2<em1(IMPC)Mbp>/Duox2<em1(IMPC)Mbp>
- Dyrk1b: Dyrk1b<tm1b(EUCOMM)Wtsi>/Dyrk1b<+>
- Eftud2: Eftud2<tm1b(KOMP)Wtsi>/Eftud2<+>
- Elapor1: Elapor1<tm1b(EUCOMM)Hmgu>/Elapor1<+>
- Elmod1 (ELMO/CED-12 domain containing 1): Elmod1<tm1b(EUCOMM)Hmgu>/Elmod1<tm1b(EUCOMM)Hmgu>
- Ep300: Ep300<Plt6>/Ep300<Plt6> PMID:18684867
- Epdr1 (ependymin related 1): Epdr1<tm1b(NCOM)Mfgc>/Epdr1<tm1b(NCOM)Mfgc>
- Epg5: Epg5<em1(IMPC)H>/Epg5<em1(IMPC)H>
- epi: epi/?
- Eps15: Eps15<tm1Noff>/Eps15<tm1Noff> PMID:23226392
- Fabp1: Fabp1<tm1b(EUCOMM)Hmgu>/Fabp1<tm1b(EUCOMM)Hmgu>
- Fbn1: Fbn1<em1(IMPC)H>/Fbn1<+>
- Fbxl19 (F-box and leucine-rich repeat protein 19): Fbxl19<tm1b(EUCOMM)Wtsi>/Fbxl19<+>
- Fbxw8: Fbxw8<tm1b(EUCOMM)Hmgu>/Fbxw8<+>
- Fgd3: Fgd3<em1(IMPC)Ccpcz>/Fgd3<em1(IMPC)Ccpcz>
- Fgf23: Fgf23<tm1Tyam>/Fgf23<tm1Tyam> PMID:14966565
- Fhip1b: Fhip1b<em1(IMPC)Tcp>/Fhip1b<em1(IMPC)Tcp>
- Fibcd1: Fibcd1<tm1Spte>/Fibcd1<tm1Spte> PMID:34937773
- Flt3l: Flt3l<tm1Imx>/Flt3l<tm1Imx> PMID:10828034
- Fndc9: Fndc9<tm1.1(KOMP)Vlcg>/Fndc9<tm1.1(KOMP)Vlcg>
- Fnip1: Fnip1<em1(IMPC)Ccpcz>/Fnip1<em1(IMPC)Ccpcz>
- Foxn1: Foxn1<nu-str>/Foxn1<nu-str>; Foxn1<nu>/Foxn1<nu> PMID:4929778
- Fus: Fus<Gt(U3NeoSV1)HO14Ggh>/Fus<Gt(U3NeoSV1)HO14Ggh> PMID:10655065
- Gabarapl2: Gabarapl2<tm1b(EUCOMM)Hmgu>/Gabarapl2<+>
- Gadd45a: Gadd45a<tm1Ajf>/Gadd45a<tm1Ajf> PMID:11970874
- Galr1: Galr1<em1(IMPC)H>/Galr1<em1(IMPC)H>
- Gata1: Gata1<tm2Sho>/Gata1<tm2Sho> PMID:12149188; Gata1<tm2Sho>/Y PMID:12149188; Gata1<tm6Sho>/Gata1<tm6Sho> PMID:17060636
- Gdf5: Gdf5<em1(IMPC)H>/Gdf5<em1(IMPC)H>
- Gfi1: Gfi1<tm1Tmo>/Gfi1<tm1Tmo> PMID:11810106; Gfi1<tm4Tmo>/Gfi1<tm4Tmo> PMID:16397623
- Gimap5: Gimap5<m1Btlr>/Gimap5<m1Btlr> PMID:20190135
- Glb1l2: Glb1l2<tm1Lex>/Glb1l2<tm1Lex>
- Gm36723: Gm36723<em1Flv>/Gm36723<em1Flv> PMID:28930659
- Got1: Got1<tm1b(EUCOMM)Hmgu>/Got1<+>
- Gsx1: Gsx1<tm1Ssp>/Gsx1<tm1Ssp> PMID:8631293
- Gt(ROSA)26Sor: Gt(ROSA)26Sor<tm2.1(Mirn150)Rsky>/Gt(ROSA)26Sor<tm2.1(Mirn150)Rsky> PMID:17923094
- H2ax: H2ax<tm1Fwa>/H2ax<tm1Fwa> PMID:12914700
- Hax1: Hax1<tm1Jni>/Hax1<tm1Jni> PMID:18288109
- Hddc2: Hddc2<em1(IMPC)H>/Hddc2<em1(IMPC)H>
- Hmbox1: Hmbox1<em1(IMPC)Tcp>/Hmbox1<em1(IMPC)Tcp>
- Hnrnpd: Hnrnpd<tm1b(KOMP)Wtsi>/Hnrnpd<+>
- Hr: Hr<em1(IMPC)H>/Hr<em1(IMPC)H>
- Htr3a: Htr3a<tm1Ckn>/Htr3a<tm1Ckn> PMID:15201326
- Htra2: Htra2<tm1.2Hohj>/Htra2<tm1.2Hohj> PMID:25531304
- Id1: Id1<tm1Zhu>/Id1<tm1Zhu> PMID:17227850
- Ifngr1: Ifngr1<tm1Agt>/Ifngr1<tm1Agt> PMID:18552211
- Ikzf3: Ikzf3<tm1(KOMP)Vlcg>/Ikzf3<tm1(KOMP)Vlcg>
- Il10ra: Il10ra<tm1b(KOMP)Wtsi>/Il10ra<tm1b(KOMP)Wtsi>
- Il2ra: Il2ra<tm1b(EUCOMM)Wtsi>/Il2ra<tm1b(EUCOMM)Wtsi>
- Il2rg: Il2rg<tm1Sug>/Y PMID:8562967
- Il33: Il33<tm1Amgn>/Il33<tm1Amgn> PMID:23248269
- Il7: Il7<tm1Dnax>/Il7<tm1Dnax> PMID:7699333
- Il7r: Il7r<tm1Iku>/Il7r<tm1Iku> PMID:8692964
- Ing4: Ing4<em1(IMPC)Tcp>/Ing4<em1(IMPC)Tcp>
- Inpp5d: Inpp5d<tm1Rkh>/Inpp5d<tm1Rkh> PMID:9620849; Inpp5d<tm1Dmt>/Inpp5d<tm1Dmt> PMID:21421839; Inpp5d<el20>/Inpp5d<el20> PMID:21421839
- Iqce: Iqce<tm1b(EUCOMM)Hmgu>/Iqce<tm1b(EUCOMM)Hmgu>
- Irag1: Irag1<em1(IMPC)Ccpcz>/Irag1<em1(IMPC)Ccpcz>
- Irf4: Irf4<em1(IMPC)Mbp>/Irf4<em1(IMPC)Mbp>
- Irf8: Irf8<tm1Hor>/Irf8<tm1Hor> PMID:8861914
- Itch: Itch<tm1b(EUCOMM)Hmgu>/Itch<tm1b(EUCOMM)Hmgu>
- Itfg2: Itfg2<Gt(OST215121)Lex>/Itfg2<Gt(OST215121)Lex> PMID:23997217
- Itga4: Itga4<tm1Mshi>/Itga4<tm1Mshi> PMID:18809756
- Itgae: Itgae<tm1Cmp>/Itgae<tm1Cmp> PMID:10352281; Itgae<tm1b(EUCOMM)Wtsi>/Itgae<tm1b(EUCOMM)Wtsi>
- Itgal: Itgal<tm1Hogg>/Itgal<tm1Hogg> PMID:10224287; Itgal<tm1Hlz>/Itgal<tm1Hlz> PMID:15955836; Itgal<tm1.1Mshi>/Itgal<tm1.1Mshi> PMID:20023213
- Jak3: Jak3<bfy>/Jak3<bfy>; Jak3<tm1Ljb>/Jak3<tm1Ljb> PMID:10419884; Jak3<tm1Ljb>/Jak3<+> PMID:10419884
- Kcne1: Kcne1<tm1b(EUCOMM)Hmgu>/Kcne1<tm1b(EUCOMM)Hmgu>
- Kdelr1: Kdelr1<m1Btlr>/Kdelr1<m1Btlr> PMID:26438836; Kdelr1<em1Btlr>/Kdelr1<em1Btlr> PMID:26438836
- Kif5c: Kif5c<tm1dIcs>/Kif5c<+>
- Kiss1r: Kiss1r<tm1.1Lex>/Kiss1r<tm1.1Lex> PMID:22067321; Kiss1r<tm1.1Lex>/Kiss1r<+> PMID:22067321
- Klf13: Klf13<tm1Coll>/Klf13<tm1Coll> PMID:18285334
- Klhdc2: Klhdc2<tm1b(EUCOMM)Hmgu>/Klhdc2<+>
- Klhdc7b: Klhdc7b<em1(IMPC)H>/Klhdc7b<em1(IMPC)H>
- Klk8: Klk8<em1(IMPC)Ccpcz>/Klk8<em1(IMPC)Ccpcz>
- Lbr: Lbr<lym3>/Lbr<lym3> PMID:22105998; Lbr<ic-J>/Lbr<lym3> PMID:22105998; Lbr<em1(IMPC)Tcp>/Lbr<em1(IMPC)Tcp>
- Lepr: Lepr<tm1b(EUCOMM)Wtsi>/Lepr<tm1b(EUCOMM)Wtsi>
- Lgals3: Lgals3<tm1Ftl>/Lgals3<tm1Ftl> PMID:10702423
- Lig4: Lig4<tiny>/Lig4<tiny> PMID:17554302
- Lmbr1l: Lmbr1l<em1Btlr>/Lmbr1l<em1Btlr> PMID:31073040
- Lmod3: Lmod3<em1(IMPC)Mbp>/Lmod3<em1(IMPC)Mbp>
- Lrfn2: Lrfn2<tm1.1Jaru>/Lrfn2<tm1.1Jaru> PMID:33481887
- Lrrc3: Lrrc3<tm1b(EUCOMM)Hmgu>/Lrrc3<tm1b(EUCOMM)Hmgu>
- Lrrk1: Lrrk1<tm1b(KOMP)Wtsi>/Lrrk1<tm1b(KOMP)Wtsi>
- Lyn: Lyn<tm1Tya>/Lyn<tm1Tya> PMID:7584145; Lyn<tm1b(EUCOMM)Hmgu>/Lyn<tm1b(EUCOMM)Hmgu>
- Man2b2: Man2b2<tm1b(KOMP)Wtsi>/Man2b2<tm1b(KOMP)Wtsi>
- Mbd5: Mbd5<tm1b(EUCOMM)Wtsi>/Mbd5<+>
- Mdm2: Mdm2<tm1Bay>/Mdm2<tm1Mep> PMID:12509446
- Mefv: Mefv<tm5.1(MEFV)Chae>/Mefv<tm5.1(MEFV)Chae> PMID:21600797
- Mfsd1: Mfsd1<em1(IMPC)Tcp>/Mfsd1<em1(IMPC)Tcp>
- Mgrn1: Mgrn1<em1(IMPC)Tcp>/Mgrn1<+>
- Mir142 (microRNA 142): Mir142<tm1.1Sbel>/Mir142<tm1.1Sbel> PMID:26327117
- Mir146: Mir146<tm1.1Bal>/Mir146<tm1.1Bal> PMID:21576471; Mir146<tm2.1Bal>/Mir146<tm2.1Bal> PMID:21555486
- Mki67: Mki67<em1(IMPC)Mbp>/Mki67<em1(IMPC)Mbp>
- Mllt10: Mllt10<em1(IMPC)Mbp>/Mllt10<+>
- Mllt6: Mllt6<em1(IMPC)Tcp>/Mllt6<em1(IMPC)Tcp>
- Mmgt2: Mmgt2<tm1b(EUCOMM)Wtsi>/Mmgt2<tm1b(EUCOMM)Wtsi>
- Morc3: Morc3<tm1b(EUCOMM)Hmgu>/Morc3<+>
- Msi2: Msi2<em1(IMPC)Mbp>/Msi2<em1(IMPC)Mbp>
- Msn (moesin): Msn<tm1Sts>/Y PMID:22875842
- Nalcn: Nalcn<em1(IMPC)Mbp>/Nalcn<+>
- Nckap1l: Nckap1l<m1Iri>/Nckap1l<m1Iri> PMID:19015308
- Ndst3: Ndst3<tm1.1Grob>/Ndst3<tm1.1Grob> PMID:18385133
- Nedd9: Nedd9<tm1Miku>/Nedd9<tm1Miku> PMID:16148091
- Nfatc1: Nfatc1<tm1Glm>/Nfatc1<tm2Glm> PMID:9462518
- Nhej1: Nhej1<tm1.1Ics>/Nhej1<tm1.1Ics> PMID:23207905
- Nkx2-3: Nkx2-3<tm1Hha>/Nkx2-3<tm1Hha> PMID:10790368
- Nlk (nemo like kinase): Nlk<tm1Tbo>/Nlk<tm1Tbo> PMID:11745377
- Nlrp1a: Nlrp1a<Neut1>/Nlrp1a<Neut1> PMID:23219391
- Nlrp3 (NLR family, pyrin domain containing 3): Nlrp3<tm3.1Hhf>/Nlrp3<+> PMID:22558291
- Nos3: Nos3<em1(IMPC)Mbp>/Nos3<em1(IMPC)Mbp>
- Npas2: Npas2<em1(IMPC)Mbp>/Npas2<em1(IMPC)Mbp>
- Nrxn1: Nrxn1<tm1b(KOMP)Wtsi>/Nrxn1<tm1b(KOMP)Wtsi>
- Nsun5: Nsun5<tm2b(EUCOMM)Wtsi>/Nsun5<tm2b(EUCOMM)Wtsi>
- Pank3: Pank3<tm1b(KOMP)Mbp>/Pank3<tm1b(KOMP)Mbp>
- Parl: Parl<tm1.1Bdes>/Parl<tm1.1Bdes> PMID:16839884
- Pbx4: Pbx4<em2Hncs>/Pbx4<em2Hncs> PMID:38230761
- Pcgf2: Pcgf2<tm1Hko>/Pcgf2<tm1Hko> PMID:11520462
- Pdia6: Pdia6<em1Btlr>/Pdia6<m1Btlr> PMID:31985756
- Phf20l1: Phf20l1<em1(IMPC)Tcp>/Phf20l1<em1(IMPC)Tcp>
- Phf8: Phf8<tm1dIcs>/Phf8<tm1dIcs>
- Phyh: Phyh<tm1b(EUCOMM)Wtsi>/Phyh<tm1b(EUCOMM)Wtsi>
- Pik3ap1: Pik3ap1<tm1b(KOMP)Wtsi>/Pik3ap1<tm1b(KOMP)Wtsi>
- Pik3c2a: Pik3c2a<tm1b(EUCOMM)Hmgu>/Pik3c2a<+>
- Pik3r6 (phosphoinositide-3-kinase regulatory subunit 6): Pik3r6<tm1.1Lste>/Pik3r6<tm1.1Lste> PMID:25605974
- Pkhd1l1: Pkhd1l1<em1(IMPC)H>/Pkhd1l1<em1(IMPC)H>
- Pkn1: Pkn1<tm1b(KOMP)Wtsi>/Pkn1<tm1b(KOMP)Wtsi>
- Plce1: Plce1<em1(IMPC)Mbp>/Plce1<em1(IMPC)Mbp>
- Pole3: Pole3<em1Tbo>/Pole3<em1Tbo> PMID:32553171; Pole3<em2Tbo>/Pole3<em2Tbo> PMID:32553171; Pole3<em3Tbo>/Pole3<em3Tbo> PMID:32553171; 1 more
- Pole4: Pole4<tm1(KOMP)Vlcg>/Pole4<tm1(KOMP)Vlcg> PMID:29754823
- Polg: Polg<tm1Prol>/Polg<tm1Prol> PMID:19734452
- Pou2af1 (POU domain, class 2, associating factor 1): Pou2af1<tm1b(KOMP)Wtsi>/Pou2af1<tm1b(KOMP)Wtsi>
- Pou2af3: Pou2af3<tm1b(NCOM)Mfgc>/Pou2af3<tm1b(NCOM)Mfgc>
- Ppbp: Ppbp<tm1.1(KOMP)Vlcg>/Ppbp<tm1.1(KOMP)Vlcg>
- Prkab1: Prkab1<tm1b(KOMP)Wtsi>/Prkab1<tm1b(KOMP)Wtsi>; Prkab1<tm1b(KOMP)Wtsi>/Prkab1<+>
- Prkch: Prkch<tm1.2Gasc>/Prkch<tm1.2Gasc> PMID:22155788
- Prkdc: Prkdc<scid>/Prkdc<scid> PMID:7995938; Prkdc<scid>/Prkdc<scid> PMID:8806787; Prkdc<hanky>/Prkdc<hanky>; 2 more
- Ptch2: Ptch2<tm3b(EUCOMM)Hmgu>/Ptch2<tm3b(EUCOMM)Hmgu>
- Pycr2: Pycr2<m1J>/Pycr2<m1J> PMID:33734376
- Rab13: Rab13<tm1.1Ktg>/Rab13<tm1.1Ktg> PMID:25074980
- Rabl3: Rabl3<xm>/Rabl3<em1Btlr> PMID:32220963
- Rac2: Rac2<em1Shl>/Rac2<+> PMID:30723080
- Rag1 (recombination activating 1): Rag1<tm1Mom>/Rag1<tm1Mom> PMID:16804066; Rag1<m1Anu>/Rag1<m1Anu>
- Rag2: Rag2<tm1Avla>/Rag2<tm1Avla> PMID:17476358
- Rap1gap: Rap1gap<em1(IMPC)H>/Rap1gap<em1(IMPC)H>
- Rasal3: Rasal3<tm1b(EUCOMM)Hmgu>/Rasal3<tm1b(EUCOMM)Hmgu>
- Reep3: Reep3<em1(IMPC)Tcp>/Reep3<em1(IMPC)Tcp>
- Rft1: Rft1<tm1b(KOMP)Wtsi>/Rft1<+>
- Rgs4: Rgs4<em1(IMPC)H>/Rgs4<em1(IMPC)H>
- Rgs5: Rgs5<tm1Jhk>/Rgs5<tm1Jhk> PMID:18268011
- Rgsc17: Rgsc17/Rgsc17<+>
- Rnf10: Rnf10<tm1b(KOMP)Wtsi>/Rnf10<tm1b(KOMP)Wtsi>
- Rnf216: Rnf216<tm1b(EUCOMM)Wtsi>/Rnf216<tm1b(EUCOMM)Wtsi>
- Runx1 (runt related transcription factor 1): Runx1<tm3(Runx3)Toku>/Runx1<tm3(Runx3)Toku> PMID:15713794; Runx1<tm4Spe>/Runx1<tm4Spe> PMID:17290219
- Saxo1: Saxo1<tm1b(EUCOMM)Hmgu>/Saxo1<tm1b(EUCOMM)Hmgu>
- Sbf1: Sbf1<em1(IMPC)Mbp>/Sbf1<em1(IMPC)Mbp>
- Sdc4: Sdc4<tm2b(KOMP)Wtsi>/Sdc4<tm2b(KOMP)Wtsi>
- Sec63: Sec63<tm1b(EUCOMM)Hmgu>/Sec63<+>
- Serpinb2: Serpinb2<tm1Dgi>/Serpinb2<tm1Dgi> PMID:9892694; Serpinb2<tm2Dgi>/Serpinb2<tm2Dgi> PMID:9892694
- Serpini2: Serpini2<pq>/Serpini2<pq> PMID:16184191
- Setx: Setx<tm1b(EUCOMM)Wtsi>/Setx<tm1b(EUCOMM)Wtsi>
- Sfrp1: Sfrp1<tm1Bsk>/Sfrp1<tm1Bsk> PMID:14976225
- Sgpl1: Sgpl1<Gt(OST58278)Lex>/Sgpl1<Gt(OST58278)Lex> PMID:19119317; Sgpl1<tm1(SGPL1)Lex>/Sgpl1<tm1(SGPL1)Lex> PMID:19119317; Sgpl1<Gt(ROSA)78Sor>/Sgpl1<Gt(ROSA)78Sor> PMID:22781001
- Shisa6: Shisa6<em1(IMPC)Tcp>/Shisa6<em1(IMPC)Tcp>
- Slc11a1 (solute carrier family 11 (proton-coupled divalent metal ion transporters), member 1): Slc11a1<em1(IMPC)Mbp>/Slc11a1<em1(IMPC)Mbp>
- Slc13a3: Slc13a3<tm1b(KOMP)Wtsi>/Slc13a3<tm1b(KOMP)Wtsi>
- Slc19a1: Slc19a1<tm1Gold>/Slc19a1<tm1Gold> PMID:11266438
- Slc37a4: Slc37a4<tm1Jyc>/Slc37a4<tm1Jyc> PMID:12925567
- Slc4a4: Slc4a4<tm1Ges>/Slc4a4<tm1Ges> PMID:17192275
- Slc7a7: Slc7a7<em1Lbu>/Slc7a7<em1Lbu> PMID:32504080
- Smad3: Smad3<em1(IMPC)H>/Smad3<+>
- Smc5: Smc5<tm1b(KOMP)Wtsi>/Smc5<+>
- Smoc1: Smoc1<tm1b(EUCOMM)Wtsi>/Smoc1<tm1b(EUCOMM)Wtsi>; Smoc1<tm1b(EUCOMM)Wtsi>/Smoc1<+>
- Snd1: Snd1<em1(IMPC)Tcp>/Snd1<+>
- Snrnp40: Snrnp40<em1Btlr>/Snrnp40<swp> PMID:31427773
- Socs1: Socs1<tm1Kish>/Socs1<tm1Kish> PMID:9861011; Socs1<tm1Wehi>/Socs1<tm1Wehi> PMID:9826711
- Son: Son<em1.1Bcgen>/Son<+> PMID:38290089
- Sorbs1: Sorbs1<tm1Krc>/Sorbs1<tm1Krc> PMID:17351624
- Sox21: Sox21<em1(IMPC)Mbp>/Sox21<em1(IMPC)Mbp>
- Spata2 (spermatogenesis associated 2): Spata2<tm1.1(KOMP)Vlcg>/Spata2<tm1.1(KOMP)Vlcg>
- Spns2: Spns2<tm1Tni>/Spns2<tm1Tni> PMID:22723910
- Spred1: Spred1<em1(IMPC)Ccpcz>/Spred1<em1(IMPC)Ccpcz>
- Ssbp2: Ssbp2<tm1Lana>/Ssbp2<tm1Lana> PMID:20348955
- St3gal4 (ST3 beta-galactoside alpha-2,3-sialyltransferase 4): St3gal4<tm1.1Jxm>/St3gal4<tm1.1Jxm> PMID:22700726
- Stat1: Stat1<tm2b(EUCOMM)Wtsi>/Stat1<tm2b(EUCOMM)Wtsi>
- Stim1: Stim1<tm3Ics>/Stim1<+> PMID:30576443
- Stk4: Stk4<tm1.1Kina>/Stk4<tm1.1Kina> PMID:19339990; Stk4<tm1.2Wtao>/Stk4<tm1.2Wtao> PMID:19692642
- Stra6l: Stra6l<tm1b(KOMP)Wtsi>/Stra6l<tm1b(KOMP)Wtsi>
- Sun1: Sun1<tm1b(EUCOMM)Wtsi>/Sun1<tm1b(EUCOMM)Wtsi>
- Synpo2: Synpo2<tm1b(EUCOMM)Wtsi>/Synpo2<+>
- Tagln2: Tagln2<em1(IMPC)Tcp>/Tagln2<em1(IMPC)Tcp>
- Tcaim: Tcaim<tm1b(EUCOMM)Wtsi>/Tcaim<tm1b(EUCOMM)Wtsi>
- Tcf3: Tcf3<tm1Cmu>/Tcf3<tm1Cmu> PMID:8001125
- Tcirg1: Tcirg1<tm1Utku>/Tcirg1<tm1Utku> PMID:15294947
- Tent5a: Tent5a<em1(IMPC)Ccpcz>/Tent5a<em1(IMPC)Ccpcz>
- Thop1: Thop1<Gt(CSG163)Byg>/Thop1<Gt(CSG163)Byg> PMID:31431000
- Tifab: Tifab<tm1.1Dsta>/Tifab<tm1.1Dsta> PMID:26458771
- Timd6: Timd6<tm1b(KOMP)Wtsi>/Timd6<+>
- Tle4: Tle4<tm1.2Dasw>/Tle4<tm1.2Dasw> PMID:25153823
- Tm7sf2: Tm7sf2<tm1b(KOMP)Wtsi>/Tm7sf2<tm1b(KOMP)Wtsi>
- Tmem121b: Tmem121b<em1(IMPC)Tcp>/Tmem121b<em1(IMPC)Tcp>
- Tmub2: Tmub2<tm1b(KOMP)Wtsi>/Tmub2<tm1b(KOMP)Wtsi>
- Tnfrsf13c (tumor necrosis factor receptor superfamily, member 13c): Tnfrsf13c<tm1Mass>/Tnfrsf13c<tm1Mass> PMID:18663224
- Tnip1: Tnip1<tm1b(EUCOMM)Hmgu>/Tnip1<tm1b(EUCOMM)Hmgu>
- Traf2: Traf2<tm1Mak>/Traf2<tm1Mak> PMID:9390694
- Trex1: Trex1<em1(IMPC)Ccpcz>/Trex1<em1(IMPC)Ccpcz>
- Tti2: Tti2<tm1b(KOMP)Wtsi>/Tti2<+>
- Twsg1: Twsg1<tm1Nosa>/Twsg1<tm1Nosa> PMID:12665593
- Ube2j2: Ube2j2<em1(IMPC)Rbrc>/Ube2j2<em1(IMPC)Rbrc>
- Ugcg: Ugcg<em1(IMPC)H>/Ugcg<+>
- Upf3b (UPF3 regulator of nonsense transcripts homolog B (yeast)): Upf3b<em1(IMPC)Tcp>/Y; Upf3b<em1(IMPC)Tcp>/Upf3b<em1(IMPC)Tcp>
- Usp54: Usp54<tm1b(KOMP)Wtsi>/Usp54<tm1b(KOMP)Wtsi>
- Vegfa: Vegfa<tm1Pec>/Vegfa<tm1Pec> PMID:12539040
- Vps13b: Vps13b<em1(IMPC)Tcp>/Vps13b<em1(IMPC)Tcp>
- Vps33a: Vps33a<em2(IMPC)Tcp>/Vps33a<+>
- Was: Was<tm1Kas>/Was<tm1Kas> PMID:10544204; Was<tm1Sbs>/Was<tm1Sbs> PMID:9697838
- Wipf1: Wipf1<tm1Geha>/Wipf1<tm1Geha> PMID:17086554
- Xbp1: Xbp1<tm1b(EUCOMM)Wtsi>/Xbp1<+>
- Yod1: Yod1<tm1bNarl>/Yod1<tm1bNarl>
- Zc3h12c: Zc3h12c<em1(IMPC)Tcp>/Zc3h12c<em1(IMPC)Tcp>
- Zc3h12d: Zc3h12d<tm1b(EUCOMM)Hmgu>/Zc3h12d<tm1b(EUCOMM)Hmgu>
- Zeb1: Zeb1<tm1Yhi>/Zeb1<tm1Yhi> PMID:9126927; Zeb1<Tw>/Zeb1<+> PMID:21980308
- Zfand2b: Zfand2b<tm1Otin>/Zfand2b<tm1Otin> PMID:26692333
- Zfp207: Zfp207<tm1b(EUCOMM)Hmgu>/Zfp207<+>
- Zfp260: Zfp260<tm1b(NCOM)Mfgc>/Zfp260<+>
- Zfp36: Zfp36<tm1Pjb>/Zfp36<tm1Pjb> PMID:24727475
- Zfp474: Zfp474<em1(IMPC)Ccpcz>/Zfp474<em1(IMPC)Ccpcz>
- Zfp574: Zfp574<em1Btlr>/Zfp574<em1Btlr> PMID:39047044
- Zfp595: Zfp595<tm1b(KOMP)Wtsi>/Zfp595<tm1b(KOMP)Wtsi>
- Zrsr2: Zrsr2<em1(IMPC)Mbp>/Y
- Zswim1: Zswim1<tm1b(KOMP)Mbp>/Zswim1<tm1b(KOMP)Mbp>
